XMD13-2
Homo sapiens, Harmonizome dataset LINCS KinomeScan Kinase Inhibitor Targets

Set type: small molecule
Association: kinase-small molecule associations by percent inhibition of kinase by small molecule
Measurement: chemical bioactivity

Genes (17):
RIPK1, EPHB6, MAPK15, STK16, CDK2, BMP2K, TAOK1, CDK16, PIP4K2B, RIOK3, CDK3, ANKK1, CDKL2, AURKC, AAK1, RIOK1, SRPK3
